Organism: Mus musculus
Source: MSigDB 2026.2.Mm, Mammalian Phenotype Ontology

Members (18):
Vcan, Erbb3, Adam19, Tbx2, Erbb4, Creld1, Ece1, Epha3, Rbm24, Nfatc1, Csde1, Snai2, Erbb2, Wnt4, Shc1, Pdpn, Cited2, Chd7

Gene list: MP_DECREASED_ATRIOVENTRICULAR_CUSHION_SIZE
smaller than normal mounds of embryonic connective tissue that bulge into the fetal atrioventricular canal
Exact source: MP:0000301
